muscle cell fate specification
Bos taurus, Gene Ontology annotations

The process in which a cell becomes capable of differentiating autonomously into a muscle cell in an environment that is neutral with respect to the developmental pathway; upon specification, the cell fate can be reversed.

Identifier: GO:0042694
Parent terms: is a cell fate specification; part of muscle cell fate commitment
Aspect: biological process
Evidence codes: IBA biological aspect of ancestor

Genes annotated directly (1):
- MYL2 (myosin light chain 2): involved in, IBA
